Organism: Mus musculus (genes given as human orthologs)
Source: Harmonizome dataset Allen Brain Atlas Adult Mouse Brain Tissue Gene Expression Profiles
Set type: tissue
Association: gene-tissue associations by differential expression of gene across tissues
Measurement: gene expression by in situ hybridization

High expression (780):
SLC16A3, BNC2, C1orf185, ABHD15, TEX36, RPS27L, GATAD2A, SPATA46, ALDH1A2, GATA6, IL24, PCCA, WNT3A, NR2E3, OTUD6A, C15orf40, BFSP1, PRKAG3, RHOH, SNX4, PDCD2L, PHAF1, ZNF711, MMP10, SLC6A12,
LY6G6D, DCAF6, PIGN, HK3, UBE4A, STK33, PARP10, TIRAP, CLEC11A, BMP2, CLPSL2, NT5C2, COL1A1, ITIH4, GPR15, SLC6A20, SERPINB7, COMMD1, SYCP1, BCAS1, BMP5, RHBDL2, UBE2L6, TBX19, LTBP4,
ZFP36, PLD4, EGFL8, PFN4, DPYS, JHY, MICB, CYSRT1, TCIM, CTSE, ITM2A, DOCK5, TTC21B, UVSSA, SLC26A11, FOXD1, MBD5, PAX5, OAS3, MED1, TMEM64, SLC30A1, LYG1, IL2RA, LCP2,
PARP14, NID1, PTH2R, C5orf46, XAF1, RIPOR3, TMEM240, PLCH1, SUPT5H, RLIG1, ARSI, KLRD1, C4orf36, MYO1F, MEGF6, ARMC12, NINJ2, COXFA4L3, OR13D1, MAD2L1BP, MFNG, RPP40, GIMAP6, UNC45B, SHBG,
COMTD1, ZC3H7B, SH2D1A, IGHMBP2, CFAP74, DENND1C, WRN, STMND1, JMY, MCUR1, AEBP1, CXCR5, TRMT44, FCGRT, DNAH8, VWF, NFYC, TNFRSF18, DECR1, ADAMTS7, CFL2, GJB6, EFEMP1, HP, RTL4,
PLAT, HPSE, EFCAB9, CYTH4, KIF4A, SPINT1, NEK3, CENPU, SLC6A13, MBTD1, CAD, ATP13A5, IFI16, DESI2, CIMIP6, IL33R, PASK, GRPEL2, GDF2, SLC16A9, FAM167B, FNTB, TERF2IP, MMS22L, OR1M1,
SH3BP2, VSIG2, RBM48, CCDC51, CCR8, EDN1, VGLL1, VSIG10L, CARD11, ACKR5, ART1, GPC5, FAM180A, ZFYVE19, ZNF174, RPE65, ABCA1, SUZ12, MYL9, RAD9B, MGAT4C, WNT5A, RENBP, NUDT17, NUP42,
PROS1, AWAT2, POP7, CFAP119, GATA4, LIPM, ZNF580, OLFML3, COL13A1, MYF6, EEPD1, LIMS2, MRO, SMG6, DPY19L4, SLC3A1, NEMP2, APOC4, NUPR2, KATNA1, FMR1, CATSPERD, ZPLD1, TAAR9, SLC27A5,
CFH, GNG5, TRIM6-TRIM34, CD14, SERPIND1, IL18R1, SLC43A1, ZNF627, FCMR, SPMIP5, KLHDC7A, RNASE12, FBRSL1, HGF, SPIC, THBS2, TSPAN8, CSRP3, ABCC1, NUP160, CKMT2, SLC19A1, UPP1, TRAM1, DKK1,
EIF3L, TAF3, PCYT1A, LRRC56, AQP8, CNOT6, UGT3A1, COLEC12, CRISPLD1, ZNF35, KCNMB2, NR6A1, AZI2, OVCA2, COL4A6, CPB2, CMTM2, PRG2, SOCS4, TMEM82, EDNRA, CDCP1, VSTM4, SLC38A11, SPINT4,
HEPH, KRT79, RUFY1, SCLY, C12orf56, NRL, ANKRD16, APOA2, CSF2RA, RWDD4, DYNLT5, ZNF282, AP1M2, C1orf56, LRMDA, NEUROD4, NXT2, PEAR1, GLI2, UNC13C, C19orf38, CCDC182, ANPEP, PNMA3, NT5E,
CALCRL, AIRIM, KCNK6, TMEM267, CCDC158, NINL, IER5L, ZFYVE26, GFOD2, TIFA, NID2, ITIH2, GNA12, KCTD19, ABO, IL38, CRISPLD2, BARX1, SGK2, ITGB1, ALG8, MRPL44, UGT1A1, NOTCH3, USP18,
SLAIN2, ALDH7A1, SUCLG2, EGFR, KRT76, PXMP4, UPK1A, PARP12, UTP11, CD3D, HIPK4, CLEC4M, TLE6, PRF1, MRC2, HUS1, C7, HSF5, BEST1, YWHAZ, SLC35H1, UBAP1, SERPINB13, INTS4, IRX4,
SLC30A8, LCN12, OR5I1, ENG, POLR3G, SERPINH1, OR6F1, MPPED2, HOXC9, CUL2, CFAP184, TUBA1B, AMN, SLC13A3, PCED1B, TMEM126B, GRXCR1, MUM1, DIAPH3, RPP25, PTGDS, UBTD1, DNMT3B, TMEM150B, TMIE,
SEMA3F, EFCAB7, LIPK, FAM89A, PDE3B, SEMA3D, LPO, MYOC, SMPDL3B, ITGB7, TNNI2, WDSUB1, DHRS1, NXNL2, KEL, GK5, NAPSA, ANKIB1, DDR2, DOK2, REEP3, MOCS3, ANGPTL3, C16orf78, MRRF,
WNT5B, ZNF778, C11orf86, MAP3K6, EYA2, PLAG1, ANXA2, CATSPERG, NEK4, TRIM68, NMI, VTN, TSPO2, B3GNT8, RNASE11, RASIP1, SLC16A11, CCDC14, ALOX12, EIF2B1, STYXL2, HAL, GBP6, OR51F2, RUMY1,
MRNIP, FREY1, KPLCE, DUOXA2, ZBTB12, POLE2, GRAMD2A, CEP250, LY6G5C, ACE2, ARMH3, KCNK5, GCNT2, TEX12, MGP, NCBP1, UBD, FBXW9, SMOC1, FAM221A, ABCA9, HDAC10, ZNF317, NHEJ1, TLL1,
BLOC1S4, SPECC1, CHAT, SERPINB12, OR8H1, CTSF, TRIP11, SUN3, ANGPT1, TNKS, PPA2, TRNAU1AP, VPREB3, DESI1, WDR11, PGK2, LEMD2, GRN, AHNAK, TRIM7, MMP27, OARD1, CDH12, RBP2, HEXA,
TTPA, COX10, EMILIN1, PSMD6, RMI1, NCBP3, STOML3, LRRC14B, NIBAN2, BPGM, CNKSR1, PPAT, KCNK15, RALGDS, RNF135, ZFP41, KPNA4, TIMP1, POLD1, SBK3, HIGD1C, SYAP1, CCDC82, INKA1, GSAP,
LTO1, SLC12A7, NOX4, SLC22A8, AMOTL2, KLF15, ZC3H10, CCDC166, HAUS3, BST1, SPATA21, DET1, AAMDC, ADAMTS2, IL12RB2, CYP3A7, ICAM2, KRTCAP3, ADAM20, TKTL2, ITGB2, FBXO47, TMEM232, FAM13C, A4GNT,
PRDM6, OSER1, QTRT2, CAVIN1, NEK2, CBY1, SCYL3, STX19, ATP4B, CST8, CCN5, DMRT3, IRGM, PDGFRA, ZNF691, RGMB, GASK1B, LRRC39, CLIC4, CCR1, IGF2, RHOBTB1, CAPRIN2, MRTO4, TBX4,
PTF1A, GSTM5, FHIP2A, NRN1L, IFI35, CLDN17, CHST6, SPAG4, PHF10, LRRC69, RAB39A, XIAP, LAMP2, MUSTN1, AMPD1, PHEX, DUS2, CCDC121, UACA, MAGEE2, ASB1, FAT4, DRAXIN, PCDHA6, ANKRD44,
CENATAC, GLMN, NPHS2, HTRA3, RASSF7, VSIG8, SYF2, SLC47A1, PCID2, POU3F2, NUDT2, LGSN, ATXN3, CA9, C15orf61, CYP20A1, P3H2, CEP128, GPX5, AOAH, NCF4, SGF29, WIPF1, PDSS2, STAT5A,
TSGA10IP, AP1G2, ANKRD9, BLZF1, PRDM9, CDCA5, ARHGAP30, CD300A, HPGD, PLCXD3, SPARC, FLI1, OR4D5, LSM2, SLC12A5, LRRC19, SDHAF3, MTR, BTBD6, PIAS2, SLC27A3, LAS1L, GALK1, SCX, CCL19,
CYB5D2, RNF40, ZDHHC16, GLOD4, CHRNA7, GCM1, KLB, CES3, LYPD6B, RNF4, DMRTB1, SLC13A4, GFI1, ADA, WTIP, C6orf118, UNKL, POFUT4, CSHL1, GIGYF2, SPIDR, FDXACB1, RAB21, TMED5, RAD51D,
MCOLN3, DCHS1, KRT7, GFPT2, PNPLA3, TSPYL5, ANTXR2, SP6, OPTC, ALOXE3, PHLDB1, MMP8, SBF1, PFKFB1, CEMIP, OR51D1, THOC1, SHROOM4, TXK, BDH2, THEM5, PLA2G10, UPK2, RBM18, F8,
ITGBL1, S100A1, YOD1, COL1A2, KCTD18, CRYBB1, MEX3C, CAPS2, SNTG2, ICOS, LOC102723899, SLC25A20, ARPC5L, ABCA12, SLC66A1, APBA1, RGS9BP, PLEKHO2, TRIM42, RS1, COL11A2, OXLD1, PUDP, TMPRSS11D, MXRA8,
FAAP24, EVI2A, RAB3GAP1, THBD, C1orf52, UBL4B, FGL2, SPNS3, SPATA19, ABCB7, P2RY12, METTL6, NIPA2, TMEM216, MYF5, ROM1, APOE, PCDH10, PLEK2, IRX3, MLLT1, FTSJ1, STYK1, TPPP2, ACBD6,
SDS, TESPA1, ZNF665, MAD2L1, TMEM140, FABP12, MEGF10, BCL2L15, CHST9, DRC5, LOC100129520, TMEM221, APOH, MCM5, DNAJC18, MYO1C, GMDS, CIP2A, CES4A, FGF5, IRX2, VEGFA, POR, PIWIL4, ACTRT3,
ABCA6, FITM1, ZNF420, ELK4, ADGRG6, IFNG, BCHE, GRAP, MYLIP, ZNF567, GPR141, UBXN2A, NUP210L, ADGRE5, ADRB2, SLC16A12, HLA-DQA1, OR5J2, NUFIP2, MUC5B, BMP4, ROBO4, SEMA6A, RSL1D1, REG3G,
CPA2, CD200R1, E2F2, NKAIN3, MBD4, TMPRSS11F, INO80C, TATDN2, ANKK1, TNFRSF1A, ZDHHC13, TINAGL1, FOXR2, RNASE1, AP1S3, RPL24, ESRP2, MAGEB5, MGAT3, THRAP3, RNF111, NMNAT1, CTSW, ENPP1, ALOX5AP,
SF3B4, SLC9A4, EPYC, RPL27A, TCF19

Low expression (773):
FANCI, CXCR1, PHOX2A, UTP25, TMEM121, PGGT1B, BICC1, GCNT1, TRPM1, POU4F1, MIER2, FAM117A, CFTR, DYDC1, ADAMTS6, TM7SF2, PCDHB5, DEPDC7, ATOH8, MGAM, FAM229B, FAM170A, CENPN, CABLES1, TYSND1,
SPMAP2, IFT140, ARPC2, CPA5, NCOR1, CFAP300, BCL3, TMEM209, SOCS3, HMBS, OTULINL, EPS8L1, CCDC38, THADA, CMPK1, TCTN2, CDCA7, PLSCR4, FREM1, BRME1, P2RY6, THNSL2, TBX6, CHMP2B, OSM,
CYP2U1, RAC2, WFDC5, RAVER1, SMIM5, SLC35D2, FILIP1, STRC, DLGAP5, SLC31A1, SMIM23, ZC2HC1B, TTLL9, LRRD1, PPP1R2, MRPS23, SRL, TMEM114, EIF2S1, SEPTIN1, TRPM5, SLC10A1, AANAT, BRIP1, CD79B,
RIPK3, TMC4, GNS, FRRS1L, RIOX2, TMEM204, PGLYRP3, ONECUT2, TMEM247, DNAJB7, NR2C2AP, IRF8, APOBR, NRM, SLFNL1, GALC, PIERCE1, EFHC1, BHMT2, PRSS50, ZNF408, APEX2, E2F7, AASS, ABHD12B,
KLHL15, NPC1L1, INHBE, PRAP1, C22orf23, UCP2, MYCBP, NDUFA7, PCSK5, RNF186, ADGRF1, DDX3Y, HOXB3, XCL1, IL36A, TMEM62, ALG6, VMA22, PLAAT5, SYK, LILRB3, UFL1, KDM4D, SLC5A9, SELP,
LMF1, ASB14, PHF21B, PLXNA2, GPR62, DNAH9, GPHA2, INHBA, SMG8, KRT82, XRRA1, SH3PXD2A, SLC30A7, DUSP9, CFAP299, HDAC9, LY6G6C, MRPS25, NFAM1, POT1, ELF4, MFRP, CCDC134, SPACA9, ELF3,
ALDH1A3, ENTPD5, RLIM, SLC30A5, NUF2, ADGRF5, LRRC34, MREG, MALL, LOC100130301, PCDHB1, MTO1, GNAI3, PPIL6, TSSK4, STX3, HOXD13, PAICS, TMEM40, MCM4, GALR2, FDXR, TLX2, HOXC13, TSPAN32,
UPF3B, BLVRB, MATCAP1, RPS17, YBX1, PIGF, PIP5K1B, CAPN3, BARX2, MOSPD2, RBM11, ATF1, CCNL1, VN1R4, RTL5, XRN1, EBPL, NUCB2, TMEM266, AR, YTHDC1, IL6, CYB561D1, APOM, FSD2,
SPRTN, IRF1, AKR1B10, CD72, FABP3, PDE8A, CDC14A, AQP1, KCNMB4, GIMAP4, DNAJA4, PTGS2, ZNF274, SALL3, RETREG1, HEY1, ENTREP1, ZNF511, TAF9B, NEURL1B, TEX261, PID1, TRIP13, AP1AR, PRLHR,
PREX1, MSL3, TONSL, PPIL1, USP16, LIMD1, MATN2, WDPCP, FGF16, LENEP, RABGAP1L, CCL3L3, NR0B2, NUDT7, TFR2, OR1S1, PCDH9, LEMD3, COL20A1, TAS2R41, DMBT1, KCNH3, ARHGAP20, GPR82, HES1,
MORN1, ZNF579, TMEM220, CDC20, LRRTM4, BIRC5, TADA2B, ZNF260, GUCY1B1, COL6A6, WNT7B, PYY, ANKRD61, C9orf85, FYB2, SFT2D2, UGGT2, PSMD8, RBBP9, PXYLP1, GPR19, ASIC5, BPIFB1, MXD3, P2RX2,
MSH2, BIRC3, INS, ZNF142, ZKSCAN5, DNAJC3, PUSL1, DUSP14, CCDC122, BACE2, ZFP64, TM9SF1, CLN6, OBSCN, RB1CC1, CDKN2AIP, LRRC8D, EYA4, COL2A1, EHMT1, DRC10, ANAPC13, RD3, KLKB1, MRGPRX3,
NOTUM, ABHD17C, SLC30A4, LYPD3, TRUB1, ME2, ACVR1, COMMD2, KCTD6, ZNF689, TAF12, TMEM54, FAM53C, GPR6, GABPA, ABCB11, PER1, GPRIN2, KRT17, LGR5, LIN7A, VIPR1, PPP1R3F, GPR61, CEBPA,
RMND5B, LRFN3, FANK1, TMPRSS11A, TIGD4, DPH7, CRYBA2, LIPN, CHRNB1, SRD5A3, HOXB1, ANKS3, NBR1, DNAJB9, GTF2H1, MYCT1, MED10, UXT, RAPSN, ATAD2B, LSM10, LTC4S, TAF1, HMGXB3, FAM162B,
ZNF395, MED13L, POC1A, CCDC185, SNRPD3, LRRC63, PPFIA1, MCTS1, PRPF18, BSX, CDCA2, DNAJC14, ATG7, RNF38, LRRC46, CASS4, GAL, PPP1R15B, FAM81B, SPACA3, PCDHGB6, MRPL50, CYP21A2, PTGER4, GHRH,
SPATA25, TCFL5, HEBP2, TOP3A, OTOF, ITFG2, S1PR3, MYRIP, SYNPO, SPATA31G1, SYT5, EDEM1, CSPP1, KIF26A, PTGER2, MOV10L1, RPL30, CRYBG2, SLC22A3, CCDC178, CRX, QTGAL, ADAM19, BPIFA2, CEPT1,
USP43, STX11, CSNK1G3, CXorf66, GPR152, PRKAB1, ALK, MNX1, PTPN14, EOMES, KRT84, QTRT1, PDCD6, ATG16L1, ASCL2, SIPA1L3, DNAJC16, C20orf96, EXOC7, ADGRF2P, PRKAR2A, NRAP, CNIH2, FOXA2, ASB15,
TMTC2, LRCH2, HAND1, DNHD1, ARHGAP10, INMT, KLHL32, GINS1, FOXJ3, APOB, PLA2G2F, TBC1D10C, WIF1, HOXB8, ZNF175, CDH15, NAGLU, ZBTB24, TMEM72, GALNT4, PTRH2, ZBED3, ARMH1, TMIGD1, DGKG,
EXOC5, BYSL, PARP4, COQ8A, PDE6H, MIER3, KRTCAP2, PLAC8, MORN3, MORN5, OR9Q1, CADPS2, GADL1, CXCL2, FAM53A, SOX13, SPECC1L, FOSB, VHL, TNFRSF10A, GALNT16, PLA2G4F, ZNF444, RHOC, MLLT3,
PAK1IP1, BRAP, AAAS, RPA2, MFSD12, WNT16, RNF121, CHAF1B, CHST10, ARPC5, MSH4, ZMYND15, CAPN10, FAM124A, ENTPD8, OSTC, AIF1L, ARK2C, GSTM2, AARSD1, PHYKPL, CEP20, BTAF1, NOTCH4, URI1,
AMER3, WNT3, CEP55, TBXT, ENY2, ALKBH1, C1orf74, CXCL16, PKN2, SRBD1, SNAPC2, MARS2, MAP9, RAB3IP, PRDX6, ZFP3, DNAL1, FOXS1, LRRC14, REC114, PTBP2, MACROD2, RALGPS2, CLK2, MGARP,
ADORA3, SDHB, CETN3, PLIN2, ODAPH, LRRC73, CD300C, MR1, PLAUR, PCLAF, MGAT4A, TPGS2, GREB1L, APLF, TLCD2, BATF2, MORC3, NMT2, HIVEP3, HCRT, F7, ARF3, HMCN1, CNTNAP4, CNNM1,
COL5A3, GHRHR, WDCP, RDH12, SIT1, ADAMTS1, SRSF7, HDAC4, INIP, BUB1B, AKAP7, PNPT1, TMEM117, TECTA, LRRC41, STAG2, CYB561D2, ACMSD, CCR4, SMIM20, CLCA4, FPGS, NIT1, ZSCAN10, ZNF846,
PEMT, BRCA2, ZMYM2, ODAD3, MRPL9, PGBDF, TTC9C, TMEM190, AURKB, GYG1, DCUN1D4, KRT40, NFIA, TOR1A, SMCO1, KXD1, SH3GL1, KCNG2, ATP1B4, KCTD20, UBQLN2, EFNA5, IL6R, CTDP1, DNAJC17,
TTC27, SLC25A31, PSMD13, ELMOD2, SLC12A6, STK10, DPY19L1, PCIF1, ARL6, C2CD5, TMED3, METTL23, XIRP2, RBFOX1, SIRAL2, TMA7, PPID, E2F5, CPSF4, L3HYPDH, ICAM1, CHRNA2, DNAI2, CASC3, SHPK,
DCAF10, NAB2, CPA3, SKAP2, DYM, TGFBR2, LSM3, CXorf65, TAS2R7, ZP3, TMEM273, C20orf173, LOC100129924, PKP1, CALHM4, NUDT22, QRFP, ZC3H8, C1GALT1, IFT22, ACVR1C, ANKRD33B, SHMT1, SLC24A4, SLC75A1,
PARPBP, DNAAF19, GPAT3, POLR2A, PNPO, PIKFYVE, SEMA3G, SLC25A14, TINAG, APMAP, FCF1, PUM1, MCTP1, SLF1, GADD45B, TRMT11, BPI, PRG3, FABP1, OFD1, TMTC3, EBF1, SLC7A5, KRT14, SNX31,
ZDHHC21, RALA, CIMIP2B, CCDC117, F5, DERL2, UBA7, IFT27, SARAF, MCM7, CEP15, C16orf86, INTS12, DSCAML1, C14orf180, ZC3H12B, MYL6B, ZNF879, CFAP58, AKAP13, ADAMTS18, EID2B, HBP1, OR13C8, ANKRD45,
MARCO, TPGS1, TRIM24, LMOD3, ZBTB40, TMTC1, C19orf67, ALPK2, PON3, CTBS, CYP17A1, TRARG1, MIB1, CNTLN, WDR74, IMPG1, PCCB, DIP2C, F13A1, PEBP4, MBD2, PRSS38, CCL13, BDP1, RPAP3,
CATSPER1, C4orf33, KLK9, ZFX, PPDPF, TEFM, METTL9, ZNF865, ZNF503, DRAM1, EGLN1, RHBDF1, TP53, BRD3, SAXO1, PROK2, FNIP2, PCDH8, OR56A4, CCR6, PPP1R13B, PLA2G6, GTF3A, GOLM2, DHDH,
AKNAD1, ALG14, NEURL1, HSPA12B, COPZ1, ZFC3H1, HSF2, ZNF628, TUBGCP6, PCNA, TECPR2, COL4A3, FOXK1, BTNL9, TMEM186, USP44, TTK, WDR4, ALDH1B1, SLC35D1, USP7, DMBX1, LIN52

Set: intermediate stratum of m2Lim
